Compounds and their targets, Probes & Drugs
Organism: Homo sapiens
Each line gives the genes, then the name.

KCNN1 (agonist, inhibitor; biochemical pActivity 7.62) -> CM-TPMF
KCNN1 (agonist; biochemical pActivity 5.09) -> GW 542573X
KCNN1 (agonist; biochemical pActivity 6.37) -> SKA-20
KCNN1 (antagonist; biochemical pActivity 7.51) -> B-TPMF
KCNN1 (antagonist; biochemical pActivity 9.0); KCNN2 (antagonist; biochemical pActivity 9.6); KCNN3 (antagonist; biochemical pActivity 8.57) -> UCL1848
KCNN1 (biochemical pActivity 7.27); KCNN2 (biochemical pActivity 7.33); KCNN3 (blocker; biochemical pActivity 7.22; cellular pActivity 6.92) -> NS11757
KCNN1 (biochemical pActivity 8.52) -> UCL 1684
KCNN1 (inhibitor; biochemical pActivity 8.39); KCNN2 (inhibitor, antagonist; biochemical pActivity 9.4); KCNN3 (biochemical pActivity 5.06) -> APAMIN
KCNN2 (antagonist; biochemical pActivity 7.7); KCNN3 (antagonist; biochemical pActivity 7.7) -> RA 2
KCNN2 (blocker, inhibitor; biochemical pActivity 5.64); KCNN3 (blocker; biochemical pActivity 5.96); KCNN1 (blocker; biochemical pActivity 5.96) -> AP30663
KCNN2 (inhibitor, antagonist; biochemical pActivity 10.06); KCNN1 (inhibitor; biochemical pActivity 9.1); KCNN3 (inhibitor, antagonist; biochemical pActivity 8.5) -> UCL1684
KCNN2 (inhibitor; biochemical pActivity 5.96); KCNN3 (blocker; biochemical pActivity 5.96) -> AP14145
KCNN2 (inhibitor; biochemical pActivity 8.42); KCNN1 (antagonist; biochemical pActivity 5.22); KCNN3 (antagonist; biochemical pActivity 8.42) -> Lei-Dab7
KCNN3 (agonist; biochemical pActivity 5.3); KCNN2 (agonist; biochemical pActivity 4.9; cellular pActivity 5.13) -> CyPPA
KCNN3 (agonist; biochemical pActivity 6.85; cellular pActivity 6.85); KCNN2 (agonist; biochemical pActivity 5.74; cellular pActivity 5.75) -> NS13001
KCNN3 (cellular pActivity 6.89) -> PD091479
KCNN3 (cellular pActivity 7.25); KCNN2 (cellular pActivity 7.6); KCNN1 (cellular pActivity 8.4) -> PD119481
KCNN4 (activator; biochemical pActivity 7.03) -> ASP-0819
KCNN4 (agonist; biochemical pActivity 6.95) -> SKA-111
KCNN4 (agonist; biochemical pActivity 6.96) -> SKA-121
KCNN4 (biochemical pActivity 5.37) -> PD180741
KCNN4 (biochemical pActivity 6.48) -> TRIPHENYLACETIC ACID METHYL ESTER
KCNN4 (biochemical pActivity 7.16) -> TRIPHENYLMETHANAMINE
KCNN4 (biochemical pActivity 7.4) -> PD182177
KCNN4 (biochemical pActivity 7.47) -> PD179706
KCNN4 (biochemical pActivity 7.52) -> PD180100
KCNN4 (biochemical pActivity 7.52) -> PD180101
KCNN4 (biochemical pActivity 7.7) -> PD179727
KCNN4 (biochemical pActivity 7.82) -> PD180467
KCNN4 (biochemical pActivity 7.85) -> PD179802
KCNN4 (biochemical pActivity 7.85) -> PD180094
KCNN4 (biochemical pActivity 7.89) -> PD180093
KCNN4 (biochemical pActivity 8.0) -> PD184160
KCNN4 (blocker, inhibitor, modulator; biochemical pActivity 7.96; drug target) -> SENICAPOC
KCNN4 (blocker; biochemical pActivity 8.22) -> DHP-103
KCNN4 (inhibitor; biochemical pActivity 7.95) -> PMID15603962Crac-16
KCNN4 (inhibitor; biochemical pActivity 8.05) -> NS6180
KCNQ1 (activator; biochemical pActivity 6.6; cellular pActivity 6.58) -> ML277
KCNQ1 (antagonist; biochemical pActivity 4.89; cellular pActivity 5.3); KCNE1 (cellular pActivity 5.3) -> Chromanol 293B
KCNQ1 (antagonist; biochemical pActivity 7.1) -> HMR-1556
